Set: PMC3430588-1477-3155-10-16-S5.pdf-21-ZNF687 ZNF687
Species: Homo sapiens
Database: Enrichr library Rummagene transcription factors
Study: PMC3430588
Set type: gene sets mined from supplementary tables of open-access papers
Resource: https://rummagene.com/

Genes (32):
- ATXN7L3 (ataxin 7 like 3)
- CYB561A3 (cytochrome b561 family member A3)
- EIF3B (eukaryotic translation initiation factor 3 subunit B)
- ELK1 (ETS transcription factor ELK1)
- EXOSC5 (exosome component 5)
- GNA11 (G protein subunit alpha 11)
- HJURP (Holliday junction recognition protein)
- HOXA3 (homeobox A3)
- IPO7 (importin 7)
- ITGA5 (integrin subunit alpha 5)
- JAG2 (jagged canonical Notch ligand 2)
- JOSD1 (Josephin domain containing 1)
- KRAS (KRas proto-oncogene, GTPase)
- MED27 (mediator complex subunit 27)
- MXD3 (MAX dimerization protein 3)
- MYBL2 (MYB proto-oncogene like 2)
- MYH9 (myosin heavy chain 9)
- NFIX (nuclear factor I X)
- NT5DC2 (5'-nucleotidase domain containing 2)
- OXA1L (OXA1L mitochondrial inner membrane insertase)
- RPS16 (ribosomal protein S16)
- RPS19 (ribosomal protein S19)
- RPS19BP1 (ribosomal protein S19 binding protein 1)
- SART3 (spliceosome associated factor 3, U4/U6 recycling protein)
- SCYL1 (SCY1 like pseudokinase 1)
- STUB1 (STIP1 homology and U-box containing protein 1)
- TCTN2 (tectonic family member 2)
- THEM6 (thioesterase superfamily member 6)
- TMEM160 (transmembrane protein 160)
- TXNDC11 (thioredoxin domain containing 11)
- ZC3H18 (zinc finger CCCH-type containing 18)
- ZMAT5 (zinc finger matrin-type 5)
